# PD 169316

Organism: Homo sapiens
Source: DSigDB
Evidence: kinase inhibitor profiling, RBC panel

Targets (2):
- CSNK1D (casein kinase 1 delta): 7.4% of control activity at 0.5uM
- MAPK14 (mitogen-activated protein kinase 14): 7.75% of control activity at 0.5uM
